microRNA set: GO0060415 muscle tissue morphogenesis
Species: Mus musculus
Database: miEAA, miRWalk GO mature

microRNAs (4):
- mmu-miR-182-5p
- mmu-miR-1a-3p
- mmu-miR-206-3p
- mmu-miR-486a-5p
